Organism: Homo sapiens
Source: LncTarD

Negatively regulated targets (1):
- FOXA1 (forkhead box A1): Esophagus squamous cell carcinoma, cell proliferation(+);cell metastasis(+); PMID 31743955

Regulator (lncRNA or gene): uc061hsf.1
